Transcription factor: PA2G4 (proliferation-associated 2G4)
Species: Homo sapiens
Database: ChEA3 tissue library, osteoblast
Content: genes co-expressed with the factor in samples of this tissue

Co-expressed genes (300):
PRMT5, SF3A3, POLE3, CCT7, POLA2, SNRPA, MRTO4, ILF2, TUBB4B, TUBG1, GINS4, UTP4, POLR2D, XRCC6, TOE1, MCM3, RAN, CCT2, ORC1, THOP1, GTF3C5, CDC45, MCM7, NLE1, PPIA,
PSMD3, GINS1, PPP1CA, SAE1, ASF1B, APEX2, CCT3, IFRD2, MCM5, POLD2, MCM2, WRAP53, PRPF19, CDC6, RAD51, NUDC, EXOSC2, POLE2, RFC3, NUP88, CCT5, TRIP13, PTMA, PUF60, NCAPH,
RUVBL2, CCDC86, PGAM5, PRMT1, JPT1, EIF4A3, RAE1, MRPS2, CDT1, BYSL, POLDIP2, CPSF3, DDX39A, NCAPH2, WDR76, MELK, TRAIP, PSME3IP1, MTHFD1, MRPL37, HASPIN, PCNA, UBE2C, AURKB, PES1,
KIF22, GEMIN4, PRIM1, NOP56, CHAF1B, ADISSP, POC1A, CTNNBL1, PDCD2L, CDCA7, USP39, FN3KRP, KARS1, RUVBL1, MYBL2, NUP93, RFC5, YWHAE, NELFCD, RRM2, CDC25A, GINS3, TK1, NOC4L, SLC25A5,
TEDC2, TIMM50, RPA2, SNRNP40, FANCG, CSE1L, E2F1, JPT2, RALY, PSMC3, GINS2, CCT4, EFTUD2, EIF4A1, RFC2, CEP72, PTGES2, TRAP1, CYB5B, NIP7, BIRC5, SUV39H1, MTFR2, CDC20, ATP5F1B,
TUBA1B, TUFM, CCDC137, MED27, NUP85, POLD1, SMARCB1, CDCA5, APEX1, SNRPB, IDH3B, ZWINT, PPM1G, ERAL1, POLR2C, PSMD13, LIG1, RRM1, PSMB2, NSFL1C, NUBP1, SAP30BP, PHB2, COPS3, EIF6,
RACGAP1, HMBS, CSTF2, HSPBP1, MYG1, ACTL6A, GRK6, RPL7L1, CCNB1, DHFR, MASTL, ADRM1, GAPDH, TDP1, PHB1, TUBA1C, HAUS8, MCRS1, WDR46, SLC25A10, TCOF1, RFWD3, ACOT7, FASTKD4, RPS6KA1,
COPS6, SUMO3, RMI2, FARSA, MACROH2A2, CENPO, CDK2, RTCB, USP10, GOT2, DCTPP1, EIF3I, HMMR, HROB, MPDU1, SAMM50, KLHL23, RPA1, UQCRC1, RRP36, ETV4, TCP1, UTP18, RTF2, RHBDL3,
SLBP, FANCD2, RNASEH2A, SNU13, TIMM22, RBMX, DSN1, OTUB1, TBL3, DRG1, EIF5A, CDK4, RAD54L, FIRRM, YJU2, SLC25A11, CKAP2L, GRWD1, SSRP1, CSNK2B, FOXM1, PPP2R5D, RANBP1, DNAJC9, PRPF31,
CLIC1, ABI3, ITPRIPL1, PAICS, MSH2, CDCA4, CDC25C, SZRD1, TYMS, CCDC77, NELFE, LSM4, PSMC4, XRCC5, TIMELESS, ALYREF, NOL11, RFT1, STIP1, ARSI, ERCC6L, HDAC3, TIMM23, RECQL4, HNRNPC,
YWHAQ, ACD, RBPMS2, DDX56, BLM, KCTD17, PPIF, NRM, NRGN, RRP1, SENP3, CWF19L1, ECHS1, MCM10, ARRB2, DNTTIP1, AUNIP, KIF2C, HMGN2, SHMT1, RAD18, CCNB2, FKBP4, BRMS1, ADSL,
DNAJC8, LGALS1, C1QBP, DTL, UMPS, CADM4, NCAPD3, PKN3, PSMC5, VPS72, TMSB10, TTK, NIF3L1, PLK1, IMMT, PARP2, THOC3, PSMB7, ELP6, DAXX, GRM2, MLH1, DYNC2I2, CSTF3, C19orf48P
